Gene set: gaba-a receptor activity
Species: Homo sapiens
Database: Harmonizome dataset GO Molecular Function Annotations 2015
Description: Combining with the amino acid gamma-aminobutyric acid (GABA, 4-aminobutyrate) to initiate a change in cell activity. GABA-A receptors function as chloride channels. (Gene Ontology, GO_0004890)
Link: http://amigo.geneontology.org/amigo/term/GO:0004890
Set type: molecular function

Genes (19):
GABRG1, GABRB1, GABRA5, GABRG2, GABRR1, GABRP, GABRA2, GABRB2, GABRA4, GABRR3, GABRR2, GABRD, GABRB3, GABRA1, GABRG3, GABRA6, GABRE, GABRA3, GABRQ
